# Piezogenic pedal papules

Organism: Homo sapiens
Source: Human Phenotype Ontology gene annotations

Flesh-colored or yellowish papules, 2 mm or larger, that are responses to internal mechanical pressure and weakness in the connective tissue in the dermis, appear commonly over the medial aspect of the heel, but in some cases on the wrists. They are thought to represent herniations of adipose tissue through the plantar fascia retinaculum.

Genes with this phenotype in their diseases (7):
- COL1A1 (collagen type I alpha 1 chain): Classical Ehlers-Danlos syndrome (ORPHA:287, occasional)
- CCDC91 (coiled-coil domain containing 91): Acrokeratoelastoidosis of Costa (ORPHA:38, occasional)
- COL5A1 (collagen type V alpha 1 chain): Classical Ehlers-Danlos syndrome (ORPHA:287, occasional)
- COL5A2 (collagen type V alpha 2 chain): Classical Ehlers-Danlos syndrome (ORPHA:287, occasional)
- THBS2 (thrombospondin 2): Ehlers-Danlos syndrome, classic-like, 3 (OMIM:620865, 3/3)
- AEBP1 (AE binding protein 1): Classical-like Ehlers-Danlos syndrome type 2 (ORPHA:536532, frequent)
- TNXB (tenascin XB): Classical-like Ehlers-Danlos syndrome type 1 (ORPHA:230839, frequent)

Identifier: HP:0025509
Parent terms: is a Papule
